Set: ascospore wall (GO:0005619)
Species: Saccharomyces cerevisiae
Database: YeastEnrichr library GO Cellular Component 2018
Set type: genes annotated to a Gene Ontology cellular component

Genes (14):
CDA1, CDA2, CDC11, CDC3, CRR1, LDS1, LDS2, RRT12, RRT8, SPR1, SPR28, SPR3, SPS100, SSP2
